# mitotic spindle midzone assembly

Organism: Danio rerio
Source: Gene Ontology annotations
Aspect: biological process
Evidence codes: IBA biological aspect of ancestor; IMP mutant phenotype; ISS sequence or structural similarity

The cell cycle process in which the aggregation, arrangement and bonding together of a set of components forms the spindle midzone.

Genes annotated directly (3):
- kif23 (kinesin family member 23): involved in, IBA
- aurkb (aurora kinase B): involved in, ISS
- ewsr1a (EWS RNA binding protein 1a): acts upstream of or within, IMP PMID:27557633

Identifier: GO:0051256
Synonyms: mitotic spindle midzone biogenesis; mitotic spindle midzone biosynthesis; mitotic spindle midzone formation; spindle midzone assembly involved in mitosis; spindle midzone biogenesis involved in mitosis; spindle midzone formation involved in mitosis
Parent terms: is a spindle midzone assembly; is a mitotic cell cycle process; part of mitotic spindle elongation; part of mitotic spindle assembly
